Organism: Homo sapiens
Source: Enrichr library DSigDB
Set type: genes related to a drug: targets, kinase assay hits, perturbation signatures and literature links
Resource: http://tanlab.ucdenver.edu/DSigDB/DSigDBv1.0/

Genes (27):
MDM2, PAX8, STK33, CRHR2, MYC, PPIA, JAK1, EPAS1, MTOR, CYP2C9, NFKB1, NFE2L2, ABCG2, ABCB1, CYP3A4, MDM4, CYP1A2, TDP1, ATXN2, CYP19A1, CYP2D6, CRHBP, CYP2C19, IL1B, GMNN,
ABCC1, ABCB11

Gene set: cyclosporin A TTD 00007372
